GO term: fast-twitch skeletal muscle fiber contraction
Species: Danio rerio
Database: Gene Ontology annotations
Description: A process in which force is generated within fast-twitch skeletal muscle tissue, resulting in a change in muscle geometry. Force generation involves a chemo-mechanical energy conversion step that is carried out by the actin/myosin complex activity, which generates force through ATP hydrolysis. The fast-twitch skeletal muscle is characterized by fast time parameters, high force development and fatiguability.
Identifier: GO:0031443
Synonyms: fast-twitch skeletal fiber contraction; fast-twitch skeletal fibre contraction; fast-twitch skeletal muscle fibre contraction; fast-twitch skeletal myofiber contraction; fast-twitch skeletal myofibre contraction
Parent terms: is a twitch skeletal muscle contraction
Aspect: biological process
Evidence codes: IBA biological aspect of ancestor

Genes annotated directly (1):
- synm (synemin, intermediate filament protein): involved in, IBA
